Organism: Drosophila melanogaster
Source: FlyBase phenotype annotations (phenotypic class, or the anatomical structure affected)

Genes whose perturbation gives this phenotype (1):
- Gug (Grunge): Gug<35> (somatic clone) PMID:11874908

Further genes annotated to more specific terms (1):
dachs

Phenotype: prothoracic tarsal bristle
Any microchaeta (FBbt:00005182) that is part of some prothoracic tarsal segment (FBbt:00004668).
Identifier: FBbt:00004283
Parent terms: is a microchaeta; is a prothoracic leg mechanosensory bristle; part of prothoracic tarsal segment
Child terms with annotated genes: prothoracic tarsal bristle longitudinal row (1)
